Organism: Homo sapiens
Source: Enrichr
Each entry lists genes read from a pathway figure of a published paper.

PMC3432650 F1: LIN28A, LIN28B, TUT4, DROSHA, DGCR8
PMC4240309 F2: SMAD4, TRAF6, MTOR, CDC42, ALK
PMC3690520 F3: APC, BCL10, CD28, PDK1, MALT1
PMC6242950 F3: BAD, FAS, SMPD1, BCL2, BAX, PTEN, FADD, BID
PMC3433910 F1: TLE5, PC, PCX, AIP, PGP, APRT
PMC3434350 F1: MTA1, RPS6, VIM, MTOR, CD44
PMC3435478 F2: SOCS3, CD28, IL6R, CD27, CSK, IL7R
PMC3499814 F3: STAT1, IRF9, ISG15, IRF7, JAK1
PMC2713319 F3: MYD88, FAS, FADD, CD14, TLR4
PMC7218174 F3: HGF, MET, ULK1, GLS, MTOR
PMC3437319 F2: IRS1, RHEB, TSC2, TSC1, PDK1
PMC3437536 F1: BAD, PTEN, RAC1, PDK1, MTOR, FOXO1
PMC3437743 F1: ENDOG, TRADD, BAX, FADD, TRAF2, BID
PMC3437941 F1: MYD88, BCR, TRAF6, IRAK1, IRAK4
PMC3437946 F8: TPH1, TH, MAOB, MAOA, DBH, COMT
PMC3438135 F1: MAPDA, TH, IDS, PI3, CRH
PMC3438338 F7: TGFB1, STAT1, TRAF6, GRB2, JAK1, JAK2
PMC3439567 F2: APP, SRC, FLNA, GRB2, EGFR
PMC3440872 F4: LATS2, LATS1, GSK3B, APC, MST1, IGF1R
PMC3441782 F6: AR, BTC, JUN, BAD, SHE
PMC3442876 F2: IL1B, CALCOCO2, NBR1, HMGB1, SQSTM1, IRGM
PMC3442893 F1: PIK3R4, PIK3C3, MTOR, PRODH, ATG14
PMC6468910 F4: CDK6, BAD, CDK4, ATF6, MTOR, PDIA5
PMC3364883 F4: EHD4, MANF, STAM, VPS36, OTP, DEPTOR, LDLR
PMC3444627 F1: SMAD3, SMAD2, PTH, SMAD5, BMP2, SMAD1, MSC, RUNX2
PMC3444692 F2: ATF2, SMAD3, IL1B, SMAD4, SMAD1, ATM
PMC3445042 F7: SOX3, SOX2, DCX, HES1, GFAP
PMC6606008 F2: GSK3B, SMO, SUFU, PTCH1, ARRB2
PMC3767923 F6: XRCC5, XRCC6, PNKP, XRCC4, ATM, LIG4, PRKDC, NHEJ1
PMC2928959 F6: MUC1, GSK3B, APC, LRP6, LRP5, EGFR
PMC3457991 F3: EGF, CASP9, SMAD4, BAD, BRCA2, GLS
PMC3460211 F3: CAMK2D, GNPDA2, GRM5, RFC1, TXNIP, NTS, EPHA4
PMC6966813 F3: FBXW7, RHEB, TRAF6, TSC2, RICTOR, PDK1, MTOR, PDK2
PMC3460930 F1: ATF3, TSC2, MTOR, EGFR, ATF4
PMC3461213 F4: SFRP4, PTH, MEPE, DMP1, FGF23, PHEX
PMC3461607 F1: TLR1, MYD88, LBP, CD14, TLR6, TLR5
PMC3461959 F3: SOX2, SOX17, GATA6, NANOG, GATA4, FGF4
PMC3462113 F1: PC, MDH2, PCX, RPE, GLUL, CIT, PDC
PMC3462655 F2: RHOA, ZAP70, LCK, LTK, CD4, CD28, CSK, LAT
PMC3464048 F1: STAT3, FAS, FADD, MTOR, BID, RAF1

Collection: PFOCR Pathways 2023
